# negative regulation of T cell activation

Organism: Sus scrofa
Source: Gene Ontology annotations
Aspect: biological process
Evidence codes: IBA biological aspect of ancestor; IEA electronic annotation; ISS sequence or structural similarity

Any process that stops, prevents, or reduces the frequency, rate or extent of T cell activation.

Genes annotated directly (8):
- CTLA4 (cytotoxic T-lymphocyte associated protein 4): involved in, IEA; ISS
- DUSP3 (dual specificity phosphatase 3): involved in, IBA; IEA
- FGL1 (fibrinogen like 1): involved in, IBA; IEA
- FYN (FYN proto-oncogene, Src family tyrosine kinase): involved in, ISS; IEA
- PAG1 (phosphoprotein membrane anchor with glycosphingolipid microdomains 1): involved in, IEA; IBA
- PTPN22 (protein tyrosine phosphatase non-receptor type 22): involved in, IBA; IEA
- TIGIT (T cell immunoreceptor with Ig and ITIM domains): involved in, IEA; IBA
- TIPE2 (TNF alpha induced protein 8 like 2): involved in, IBA

Genes annotated directly: involved in, IEA (10):
- LAX1 (lymphocyte transmembrane adaptor 1)
- CD274 (CD274 molecule)
- CBL (Cbl proto-oncogene)
- UFL1 (UFM1 specific ligase 1)
- VTCN1 (V-set domain containing T cell activation inhibitor 1)
- PDCD1 (programmed cell death 1)
- LAPTM5 (lysosomal protein transmembrane 5)
- PTPN11 (protein tyrosine phosphatase non-receptor type 11)
- GPNMB (glycoprotein nmb)
- LAG3 (lymphocyte activating 3)

Further genes annotated to more specific terms (42):
TMEM131L, MDK, TBX21, IHH, PLA2G2A, IL2, A0A8W4FF84, ARG2, PLA2G5, FOXJ1, LGALS9, RUNX3, SCRIB, HAVCR2, IRF1, ZBTB7B, FOXP3, DLG5, PDCD1LG2, PLA2G2D, DAPL1, ARG1, IFNB1, ZC3H8, VSIR,
VSIG4, GLMN, RC3H1, STAT5A, CBFB, SMAD7, RC3H2, PLA2G2F, ASCL2, IL29, ANXA1, LOXL3, JAK3, CD69, HFE, GLI3, PRKAR1A

Identifier: GO:0050868
Synonyms: down regulation of T cell activation; down-regulation of T cell activation; downregulation of T cell activation; negative regulation of T lymphocyte activation; negative regulation of T-cell activation; negative regulation of T-lymphocyte activation
Parent terms: is a regulation of T cell activation; is a negative regulation of lymphocyte activation; is a negative regulation of leukocyte cell-cell adhesion
Regulates: negatively regulates T cell activation
Child terms with annotated genes: negative regulation of T cell proliferation (26); negative regulation of T cell differentiation (26); negative regulation of alpha-beta T cell activation (24); negative regulation of T cell activation via T cell receptor contact with antigen bound to MHC molecule on antigen presenting cell (1)
